GO term: meiotic attachment of telomere to nuclear envelope
Species: Rattus norvegicus
Database: Gene Ontology annotations
Description: The meiotic cell cycle process in which physical connections are formed between telomeric heterochromatin and the nuclear envelope, facilitating bouquet formation.
Identifier: GO:0070197
Parent terms: is a chromosome attachment to the nuclear envelope; is a meiotic cell cycle process; part of meiotic telomere tethering at nuclear periphery
Aspect: biological process
Evidence codes: IBA biological aspect of ancestor; IEA electronic annotation; ISO sequence orthology; ISS sequence or structural similarity

Genes annotated directly (7):
- Fbxo47 (F-box protein 47): involved in, ISO
- Majin (membrane anchored junction protein): acts upstream of or within, ISO | involved in, ISS; IBA; ISO
- Rad21l1 (RAD21 cohesin complex component like 1): acts upstream of or within, ISO
- Spdya (speedy/RINGO cell cycle regulator family member A): acts upstream of or within, ISO
- Sun1 (Sad1 and UNC84 domain containing 1): acts upstream of or within, ISO | involved in, IEA; ISO
- Terb1 (telomere repeat binding bouquet formation protein 1): acts upstream of or within, ISO | involved in, IEA; IBA; ISO
- Terb2 (telomere repeat binding bouquet formation protein 2): acts upstream of or within, ISO | involved in, IBA; IEA; ISO
